GO term: astral microtubule organization
Species: Canis lupus familiaris
Database: Gene Ontology annotations
Description: A process that is carried out at the cellular level which results in the assembly, arrangement of constituent parts, or disassembly of astral microtubules, any of the spindle microtubules that radiate in all directions from the spindle poles.
Identifier: GO:0030953
Synonyms: astral microtubule organisation
Parent terms: is a spindle organization; is a cytoplasmic microtubule organization
Aspect: biological process
Evidence codes: IBA biological aspect of ancestor; IEA electronic annotation

Genes annotated directly (1):
- TACC1 (transforming acidic coiled-coil containing protein 1): involved in, IBA

Genes annotated directly: involved in, IEA (6):
- DLG1 (discs large MAGUK scaffold protein 1)
- EZR (ezrin)
- MISP (mitotic spindle positioning)
- NUMA1 (nuclear mitotic apparatus protein 1)
- PLK1 (polo like kinase 1)
- RAB11A (RAB11A, member RAS oncogene family)
